Hcfc1 (host cell factor C1)
Mus musculus, TransmiR v3, ChIP-seq

Level 1: binding at a predicted promoter (146):
mmu-mir-5106, mmu-mir-7658, mmu-mir-152, mmu-mir-9-2, mmu-mir-342, mmu-mir-6939, mmu-mir-5627, mmu-mir-7655, mmu-mir-743b, mmu-mir-12206, mmu-mir-12193, mmu-mir-1933, mmu-mir-6374, mmu-mir-12187, mmu-mir-27a, mmu-mir-18a, mmu-mir-19b-1, mmu-mir-12194, mmu-mir-5135, mmu-mir-7085, mmu-mir-1955, mmu-mir-340, mmu-mir-3471-1, mmu-mir-8111, mmu-mir-183,
mmu-mir-12197, mmu-mir-3099, mmu-mir-3086, mmu-mir-145a, mmu-mir-9718, mmu-mir-692-3, mmu-mir-34a, mmu-mir-5112, mmu-mir-5624, mmu-mir-12191, mmu-mir-92a-1, mmu-mir-1946b, mmu-mir-12186, mmu-mir-7235, mmu-mir-7023, mmu-mir-688, mmu-mir-7091, mmu-mir-7673, mmu-mir-6399, mmu-mir-743a, mmu-mir-27b, mmu-mir-12178, mmu-mir-6940, mmu-mir-7236, mmu-mir-1970c,
mmu-mir-5617, mmu-mir-5119, mmu-mir-12202, mmu-mir-326, mmu-mir-143, mmu-mir-8105, mmu-mir-7666, mmu-mir-7115, mmu-mir-10a, mmu-mir-24-1, mmu-mir-6930, mmu-mir-5615-2, mmu-mir-96, mmu-mir-598, mmu-mir-5615-1, mmu-mir-23a, mmu-mir-3473c, mmu-mir-7687, mmu-mir-6236, mmu-mir-219a-1, mmu-mir-6944, mmu-mir-8115, mmu-mir-8099-1, mmu-mir-3083, mmu-mir-7055,
mmu-mir-182, mmu-mir-19a, mmu-mir-12185, mmu-mir-7118, mmu-mir-339, mmu-mir-212, mmu-mir-12192, mmu-mir-8120, mmu-mir-8091, mmu-mir-17, mmu-mir-107, mmu-mir-187, mmu-mir-6917, mmu-mir-3083b, mmu-mir-879, mmu-mir-8107, mmu-mir-760, mmu-mir-695, mmu-mir-5620, mmu-mir-1945, mmu-mir-701, mmu-mir-5136, mmu-mir-20a, mmu-mir-5098, mmu-mir-6924,
mmu-mir-101c, mmu-mir-138-2, mmu-mir-6990, mmu-mir-6376, mmu-mir-92b, mmu-mir-1271, mmu-mir-7b, mmu-mir-12188, mmu-mir-6899, mmu-mir-7025, mmu-mir-7677, mmu-mir-713, mmu-mir-7011, mmu-mir-8096, mmu-mir-718, mmu-mir-7088, mmu-mir-7216, mmu-mir-7043, mmu-mir-7657, mmu-mir-484, mmu-mir-5104b, mmu-mir-1936, mmu-mir-1970b, mmu-mir-7671, mmu-mir-135b,
mmu-mir-6945, mmu-mir-497b, mmu-mir-1895, mmu-mir-146b, mmu-mir-1928, mmu-mir-1956, mmu-mir-24-2, mmu-mir-6347, mmu-mir-6903, mmu-mir-762, mmu-mir-132, mmu-mir-12180, mmu-mir-193a, mmu-mir-6974, mmu-mir-6995, mmu-mir-1962, mmu-mir-23b, mmu-mir-12201, mmu-mir-505, mmu-mir-1932, mmu-mir-6390

Level 2: binding at a promoter supported by high-throughput data (367):
mmu-let-7f-2 mmu-let-7g mmu-let-7i mmu-mir-101a mmu-mir-101b mmu-mir-103-1 mmu-mir-103-2 mmu-mir-106b mmu-mir-1191a mmu-mir-1198 mmu-mir-1249 mmu-mir-128-1 mmu-mir-1291 mmu-mir-1306 mmu-mir-130b mmu-mir-140 mmu-mir-142a mmu-mir-148a mmu-mir-148b mmu-mir-151 mmu-mir-15b mmu-mir-16-2 mmu-mir-1839 mmu-mir-1843b mmu-mir-185
mmu-mir-186 mmu-mir-188 mmu-mir-1892 mmu-mir-1893 mmu-mir-1894 mmu-mir-1896 mmu-mir-1898 mmu-mir-1902 mmu-mir-1904 mmu-mir-191 mmu-mir-1929 mmu-mir-1930 mmu-mir-1931 mmu-mir-1934 mmu-mir-1938 mmu-mir-1942 mmu-mir-1943 mmu-mir-1947 mmu-mir-1948 mmu-mir-1949 mmu-mir-1950 mmu-mir-1951 mmu-mir-1957a mmu-mir-1958 mmu-mir-1960
mmu-mir-1964 mmu-mir-1967 mmu-mir-1981 mmu-mir-1982 mmu-mir-1b mmu-mir-207 mmu-mir-210 mmu-mir-219b mmu-mir-219c mmu-mir-21a mmu-mir-22 mmu-mir-25 mmu-mir-26a-2 mmu-mir-26b mmu-mir-2861 mmu-mir-28c mmu-mir-29b-2 mmu-mir-29c mmu-mir-301a mmu-mir-301b mmu-mir-3057 mmu-mir-3058 mmu-mir-3060 mmu-mir-3061 mmu-mir-3062
mmu-mir-3064 mmu-mir-3066 mmu-mir-3068 mmu-mir-3069 mmu-mir-3075 mmu-mir-3077 mmu-mir-3082 mmu-mir-3084-1 mmu-mir-3084-2 mmu-mir-3087 mmu-mir-3088 mmu-mir-3091 mmu-mir-3092 mmu-mir-3094 mmu-mir-3095 mmu-mir-3097 mmu-mir-3098 mmu-mir-30a mmu-mir-30c-1 mmu-mir-30c-2 mmu-mir-30d mmu-mir-30e mmu-mir-3101 mmu-mir-3103 mmu-mir-3112
mmu-mir-3113 mmu-mir-32 mmu-mir-320 mmu-mir-324 mmu-mir-33 mmu-mir-330 mmu-mir-331 mmu-mir-343 mmu-mir-345 mmu-mir-3473a mmu-mir-3473d mmu-mir-3473e mmu-mir-3473g mmu-mir-3474 mmu-mir-350 mmu-mir-3535 mmu-mir-3569 mmu-mir-3572 mmu-mir-361 mmu-mir-3618 mmu-mir-362 mmu-mir-3620 mmu-mir-3960 mmu-mir-3971 mmu-mir-423
mmu-mir-425 mmu-mir-486a mmu-mir-491 mmu-mir-500 mmu-mir-501 mmu-mir-5046 mmu-mir-5100 mmu-mir-5113 mmu-mir-5114 mmu-mir-5116 mmu-mir-5121 mmu-mir-5122 mmu-mir-5123 mmu-mir-5125 mmu-mir-5128 mmu-mir-5131 mmu-mir-5132 mmu-mir-5133 mmu-mir-5134 mmu-mir-532 mmu-mir-546 mmu-mir-5618 mmu-mir-5619 mmu-mir-5621 mmu-mir-5622
mmu-mir-5623 mmu-mir-5625 mmu-mir-582 mmu-mir-6345 mmu-mir-6359 mmu-mir-6371 mmu-mir-6387 mmu-mir-6400 mmu-mir-6402 mmu-mir-6407 mmu-mir-6418 mmu-mir-6516 mmu-mir-6537 mmu-mir-6541 mmu-mir-664 mmu-mir-671 mmu-mir-6769b mmu-mir-677 mmu-mir-678 mmu-mir-682 mmu-mir-686 mmu-mir-687 mmu-mir-6896 mmu-mir-6897 mmu-mir-6898
mmu-mir-6900 mmu-mir-6902 mmu-mir-6904 mmu-mir-6905 mmu-mir-6907 mmu-mir-6908 mmu-mir-6910 mmu-mir-6911 mmu-mir-6912 mmu-mir-6913 mmu-mir-6914 mmu-mir-6915 mmu-mir-6916 mmu-mir-6918 mmu-mir-6919 mmu-mir-692-1 mmu-mir-692-2 mmu-mir-6920 mmu-mir-6921 mmu-mir-6922 mmu-mir-6925 mmu-mir-6926 mmu-mir-6927 mmu-mir-6928 mmu-mir-6929
mmu-mir-693 mmu-mir-6931 mmu-mir-6932 mmu-mir-6933 mmu-mir-6935 mmu-mir-6936 mmu-mir-6938 mmu-mir-694 mmu-mir-6942 mmu-mir-6943 mmu-mir-6946 mmu-mir-6947 mmu-mir-6948 mmu-mir-6951 mmu-mir-6952 mmu-mir-6953 mmu-mir-6954 mmu-mir-6955 mmu-mir-6956 mmu-mir-6958 mmu-mir-6959 mmu-mir-6960 mmu-mir-6961 mmu-mir-6962 mmu-mir-6964
mmu-mir-6965 mmu-mir-6966 mmu-mir-6967-1 mmu-mir-6967-2 mmu-mir-697 mmu-mir-6970 mmu-mir-6971 mmu-mir-6975 mmu-mir-6976 mmu-mir-6977 mmu-mir-6979 mmu-mir-698 mmu-mir-6984 mmu-mir-6985 mmu-mir-6986 mmu-mir-6987 mmu-mir-6988 mmu-mir-6989 mmu-mir-6991 mmu-mir-6992 mmu-mir-6993 mmu-mir-6994 mmu-mir-6997 mmu-mir-6998 mmu-mir-6999
mmu-mir-7002 mmu-mir-7003 mmu-mir-7006 mmu-mir-7008 mmu-mir-7009 mmu-mir-7012 mmu-mir-7013 mmu-mir-7015 mmu-mir-7016 mmu-mir-7017 mmu-mir-7019 mmu-mir-702 mmu-mir-7020 mmu-mir-7021 mmu-mir-7022 mmu-mir-7024 mmu-mir-7026 mmu-mir-7027 mmu-mir-7028 mmu-mir-7029 mmu-mir-7030 mmu-mir-7031 mmu-mir-7033 mmu-mir-7034 mmu-mir-7036a
mmu-mir-7036b mmu-mir-7037 mmu-mir-7038 mmu-mir-704 mmu-mir-7042 mmu-mir-7045 mmu-mir-7046 mmu-mir-7048 mmu-mir-7049 mmu-mir-7051 mmu-mir-7052 mmu-mir-7053 mmu-mir-7054 mmu-mir-7057 mmu-mir-7059 mmu-mir-706 mmu-mir-7060 mmu-mir-7061 mmu-mir-7063 mmu-mir-7064 mmu-mir-7065 mmu-mir-7067 mmu-mir-7068 mmu-mir-7069 mmu-mir-707
mmu-mir-7070 mmu-mir-7071 mmu-mir-7073 mmu-mir-7074 mmu-mir-7075 mmu-mir-7079 mmu-mir-7081 mmu-mir-7082 mmu-mir-7084 mmu-mir-7087 mmu-mir-7089 mmu-mir-709 mmu-mir-7090 mmu-mir-7092 mmu-mir-7116 mmu-mir-7117 mmu-mir-7119 mmu-mir-719 mmu-mir-721 mmu-mir-7219 mmu-mir-7225 mmu-mir-7227 mmu-mir-7231 mmu-mir-7237 mmu-mir-744
mmu-mir-7578 mmu-mir-761 mmu-mir-763 mmu-mir-7646 mmu-mir-7647 mmu-mir-7648 mmu-mir-7650 mmu-mir-7651 mmu-mir-7652 mmu-mir-7654 mmu-mir-7659 mmu-mir-7661 mmu-mir-7663 mmu-mir-7665 mmu-mir-7667 mmu-mir-7668 mmu-mir-7669 mmu-mir-7670 mmu-mir-7672 mmu-mir-7674 mmu-mir-7675 mmu-mir-7682 mmu-mir-7a-1 mmu-mir-8092 mmu-mir-8093
mmu-mir-8094 mmu-mir-8097 mmu-mir-8098 mmu-mir-8100 mmu-mir-8101 mmu-mir-8102 mmu-mir-8103 mmu-mir-8106 mmu-mir-8108 mmu-mir-8112 mmu-mir-8114 mmu-mir-8118 mmu-mir-872 mmu-mir-877 mmu-mir-93 mmu-mir-9769 mmu-mir-98
